# regulation of cardiac muscle contraction by regulation of the release of sequestered calcium ion (GO:0010881)

Organism: Homo sapiens
Source: miEAA, GO Annotations mature

microRNAs (2):
- hsa-miR-1-3p
- hsa-miR-133a-3p
